Gene set: cardiocyte differentiation (GO:0035051)
Species: Danio rerio
Database: FishEnrichr library GO Biological Process 2018
Set type: genes annotated to a Gene Ontology biological process

Genes (20):
- atp1a1a
- cdh2 (cadherin 2, type 1, N-cadherin (neuronal))
- fgf8a (fibroblast growth factor 8a)
- gata5 (GATA binding protein 5)
- hand2 (heart and neural crest derivatives expressed 2)
- hoxb5b (homeobox B5b)
- mef2ca (myocyte enhancer factor 2ca)
- mef2cb (myocyte enhancer factor 2cb)
- nkx2
- pbx2 (pre-B-cell leukemia homeobox 2)
- pbx4 (pre-B-cell leukemia transcription factor 4)
- plekha7a (pleckstrin homology domain containing A7a)
- ptch1 (patched 1)
- ptch2 (patched 2)
- sema3d (sema domain, immunoglobulin domain (Ig), short basic domain, secreted, (semaphorin) 3D)
- shha (sonic hedgehog signaling molecule a)
- smarcd3b (SWI/SNF related BAF chromatin remodeling complex subunit D3b)
- smo (smoothened, frizzled class receptor)
- tbx1 (T-box transcription factor 1)
- tbx5a (T-box transcription factor 5a)
